Cis-ACBD
Homo sapiens, Probes & Drugs

Targets (4):
- ALDH1A1 (aldehyde dehydrogenase 1 family member A1): biochemical pActivity 4.55
- CYP1A2 (cytochrome P450 family 1 subfamily A member 2): biochemical pActivity 4.4
- FFP: biochemical pActivity 4.25
- KDM4E (lysine demethylase 4E): biochemical pActivity 4.55
